IPF1
Homo sapiens, Harmonizome dataset MotifMap Predicted Transcription Factor Targets

pancreatic and duodenal homeobox 1. The protein encoded by this gene is a transcriptional activator of several genes, including insulin, somatostatin, glucokinase, islet amyloid polypeptide, and glucose transporter type 2. The encoded nuclear protein is involved in the early development of the pancreas and plays a major role in glucose-dependent regulation of insulin gene expression. Defects in this gene are a cause of pancreatic agenesis, which can lead to early-onset insulin-dependent diabetes mellitus (NIDDM), as well as maturity onset diabetes of the young type 4 (MODY4). [provided by RefSeq, Jul 2008] (NCBI Entrez Gene Database, 3651)

Set type: transcription factor
Association: target gene-transcription factor associations predicted using known transcription factor binding site motifs
Measurement: association by computational motif search

Genes (114):
- ABCB5 (ATP binding cassette subfamily B member 5)
- AGAP3 (ArfGAP with GTPase domain, ankyrin repeat and PH domain 3)
- AGR2 (anterior gradient 2, protein disulphide isomerase family member)
- AHCYL2 (adenosylhomocysteinase like 2)
- ARHGAP19-SLIT1 (ARHGAP19-SLIT1 readthrough (NMD candidate))
- ARPP21 (cAMP regulated phosphoprotein 21)
- ASB4 (ankyrin repeat and SOCS box containing 4)
- ATP6V1B1 (ATPase H+ transporting V1 subunit B1)
- B3GAT2 (beta-1,3-glucuronyltransferase 2)
- BARHL2 (BarH like homeobox 2)
- BASP1 (brain abundant membrane attached signal protein 1)
- BCL11A (BCL11 transcription factor A)
- BEND4 (BEN domain containing 4)
- CA2 (carbonic anhydrase 2)
- CARNMT1 (carnosine N-methyltransferase 1)
- CASQ1 (calsequestrin 1)
- CDH19 (cadherin 19)
- CHL1 (cell adhesion molecule L1 like)
- CLDN24 (claudin 24)
- COL1A2 (collagen type I alpha 2 chain)
- COL3A1 (collagen type III alpha 1 chain)
- CPA4 (carboxypeptidase A4)
- DBX1 (developing brain homeobox 1)
- DCP1B (decapping mRNA 1B)
- DOCK3 (dedicator of cytokinesis 3)
- DOCK9 (dedicator of cytokinesis 9)
- DPH1 (diphthamide biosynthesis 1)
- DSCAM (DS cell adhesion molecule)
- DTX4 (deltex E3 ubiquitin ligase 4)
- EIF4G1 (eukaryotic translation initiation factor 4 gamma 1)
- EPAS1 (endothelial PAS domain protein 1)
- ETV6 (ETS variant transcription factor 6)
- FBN2 (fibrillin 2)
- FEZF1 (FEZ family zinc finger 1)
- FGF8 (fibroblast growth factor 8)
- FOXP2 (forkhead box P2)
- FRAS1 (Fraser extracellular matrix complex subunit 1)
- FRMD6-AS2 (FRMD6 antisense RNA 2)
- GADD45GIP1 (GADD45G interacting protein 1)
- GLRA4 (glycine receptor alpha 4 (pseudogene))
- GRIK4 (glutamate ionotropic receptor kainate type subunit 4)
- HNRNPD (heterogeneous nuclear ribonucleoprotein D)
- HOXA11-AS (HOXA11 antisense RNA)
- HOXC4 (homeobox C4)
- IMPG2 (interphotoreceptor matrix proteoglycan 2)
- INPPL1 (inositol polyphosphate phosphatase like 1)
- KCNQ1DN (KCNQ1 downstream neighbor)
- KIF2B (kinesin family member 2B)
- KRTAP19-2 (keratin associated protein 19-2)
- LINC00297 (long independently transcribed non-coding RNA 297)
- LINC00558 (long independently transcribed non-coding RNA 558)
- LINC02603 (long independently transcribed non-coding RNA 2603)
- LOC100130298 (hCG1816373-like)
- LOC100996669
- LOC643441 (uncharacterized LOC643441)
- MAP3K4 (mitogen-activated protein kinase kinase kinase 4)
- MAP7D1 (MAP7 domain containing 1)
- MAST4 (microtubule associated serine/threonine kinase family member 4)
- MEIS1 (Meis homeobox 1)
- MIR1305 (microRNA 1305)
- MIR2054 (microRNA 2054)
- MIR4513 (microRNA 4513)
- MITF (melanocyte inducing transcription factor)
- MPHOSPH8 (M-phase phosphoprotein 8)
- MUC19 (mucin 19, oligomeric (gene/pseudogene))
- NAV2 (neuron navigator 2)
- NCAM1 (neural cell adhesion molecule 1)
- NEUROG1 (neurogenin 1)
- NF1 (neurofibromin 1)
- NR4A2 (nuclear receptor subfamily 4 group A member 2)
- OR5AS1 (olfactory receptor family 5 subfamily AS member 1)
- OXR1 (oxidation resistance 1)
- PIH1D2 (PIH1 domain containing 2)
- PRDM1 (PR/SET domain 1)
- PRKCA (protein kinase C alpha)
- PRKCH (protein kinase C eta)
- PRRX1 (paired related homeobox 1)
- PRSS56 (serine protease 56)
- PTPRG (protein tyrosine phosphatase receptor type G)
- RASGEF1B (RasGEF domain family member 1B)
- RBKS (ribokinase)
- RGS9 (regulator of G protein signaling 9)
- RMND1 (required for meiotic nuclear division 1 homolog)
- ROBO3 (roundabout guidance receptor 3)
- RPLP0P2 (ribosomal protein lateral stalk subunit P0 pseudogene 2)
- RUNX1T1 (RUNX1 partner transcriptional co-repressor 1)
- SESN1 (sestrin 1)
- SFN (stratifin)
- SLC28A3 (solute carrier family 28 member 3)
- SLC35F5 (solute carrier family 35 member F5)
- SLC35H1 (solute carrier family 35 member H1)
- SLTM (SAFB like transcription modulator)
- SNORD112 (small nucleolar RNA, C/D box 112)
- SPATA7 (spermatogenesis associated 7)
- STAC3 (SH3 and cysteine rich domain 3)
- STEAP2 (STEAP2 metalloreductase)
- STK3 (serine/threonine kinase 3)
- SYNE2 (spectrin repeat containing nuclear envelope protein 2)
- TCF4 (transcription factor 4)
- TCF7L2 (transcription factor 7 like 2)
- TCTN3 (tectonic family member 3)
- THRA (thyroid hormone receptor alpha)
- THSD4 (thrombospondin type 1 domain containing 4)
- TLE4 (TLE family member 4, transcriptional corepressor)
- TMEM38A (transmembrane protein 38A)
- TRA2B (transformer 2 beta homolog)
- TRAC (T cell receptor alpha constant)
- TTI1 (TELO2 interacting protein 1)
- UGT8 (UDP glycosyltransferase 8)
- UPP2 (uridine phosphorylase 2)
- VANGL1 (VANGL planar cell polarity protein 1)
- ZBED2 (zinc finger BED-type containing 2)
- ZFP2 (ZFP2 zinc finger protein)
- ZNF462 (zinc finger protein 462)
